# KYSE-70

Organism: Homo sapiens
Source: Enrichr library DepMap WG CRISPR Screens Broad CellLines 2019
Set type: genes whose CRISPR knockout reduces the fitness of a cancer cell line
Resource: https://depmap.org/

Genes (315):
AMD1, CAMLG, NPIPA5, BCAN, SLC39A10, NDUFB5, CTU1, ARID2, LURAP1, TFAP4, CARS2, COX11, CEP152, GON4L, FBXW12, COX18, WDR83, CHTOP, SP1, VPS52, ACACA, SOX2, DET1, TUBD1, TMEM242,
TP63, IBA57, NDUFAF7, COA5, TMEM208, SEPHS1, COQ7, PRPF39, ILK, TADA2B, COX19, RAB11FIP4, MAPRE1, BET1, RPUSD3, DHX30, MAP2K7, SLC39A6, TRUB2, FZR1, LUC7L2, ZNF629, CEP55, GATB, SAP130,
GATC, SLC4A7, MCAT, LIMS1, WBP1L, MTERF4, HSPA8, RPS26, GTPBP10, CA5A, SSB, ATP5MG, RHEB, DDX17, CCDC137, PCM1, NPIPB5, NGRN, NDUFA5, TSC22D2, TRNAU1AP, DPPA2, ZNF506, NSUN4, PRODH,
TMED10, TUBB4B, ACD, MRPL44, TAF6L, ABCG1, MYO18A, NSRP1, MCRS1, C16orf86, POLR1G, CKAP2L, CDKN2AIP, SNRPB2, ALG8, WARS2, COX16, YPEL1, PALB2, CSH2, MRPS2, TRMT10C, PAXIP1, CYB5B, KLHL12,
GTF3C3, LST1, TULP1, CPAP, VPS45, UTP6, MRPL24, APC, ANKRD11, COQ5, AGO2, RHOA, CCDC43, DNM1, COG7, MRPL51, MRPS28, NDUFB7, UMPS, RMND1, WDR48, ARPC2, XYLT2, CCP110, KCNC1,
MRPL46, NFE2L2, C19orf25, CLK2, PCSK9, CLPX, TRMT61A, ELMO2, CHLSN, PSPC1, TFB1M, RNF123, GPATCH1, GPR61, GLRX3, BPTF, COX4I1, NDUFA10, BTAF1, PDK2, NOA1, PTTG1, MTG1, PXN, XPOT,
MRPL1, MRPL22, UQCC2, FABP5, NDUFS3, TAF5L, GTF2H2, PDE12, COG6, CWF19L1, ARPP19, ZC3H4, DDX28, LRRC15, MRPL48, SLC25A28, GOLGA6B, DPH1, LCN8, NDUFS1, TEKT2, YBEY, MRPS18C, MRPL58, TEFM,
ABT1, DNAJB6, EP300, CYP4F11, TREML2, CIT, DIAPH3, MEX3A, PSENEN, HTT, LTBP3, RFC1, REXO2, PDCD6IP, TMEM82, PTCD1, CIROZ, PIK3R2, ADAR, SLC33A1, MSRB1, TAPT1, MTERF3, SUPT20H, MRM3,
SLC35A1, SYT15, LEMD2, TRIP13, CS, CYP1A2, EMC2, ALDH18A1, PTAR1, EPC1, RIF1, DPH5, BTF3, NDUFS8, DPY30, GET4, ZNF335, RPP25L, FANCF, MTRFR, RAB10, MRPS15, WRAP73, BIRC6, DHX35,
JTB, AMBRA1, WDTC1, DPH2, SGPP1, PTDSS1, MIMS1, SLC30A9, LSM10, VPS54, JUN, MIIP, NSD1, PABIR1, CASC3, POLG, TADA1, TRIT1, OST4, MED24, TUFM, NPIPB6, UBA6, GFAP, USE1,
MRM2, CPAMD8, ATP5PF, MZF1, RBFA, GOLGA6L10, TWF1, GPHRA, TMEM64, ANKRD52, ACLY, CSDE1, TMX1, CBFB, PAGR1, MRPL30, PARN, ITGB5, DAZAP1, CSPG4, OGFR, CCNC, COA3, GOLGA6L6, LIG3,
KHSRP, SLC4A5, DARS2, HS6ST1, PIK3CA, CBLN1, PFDN4, RBSN, GEMIN2, DPPA5, FLII, RBM4, ATP5PB, TRMT6, COA6, PGPEP1, DNAJB11, ZNF133, ATP5F1A, MBTD1, STN1, DNAJA1, UBE2S, CEP135, TBP,
SUCO, FMNL1, SH3GL3, ARID3A, MRPL23, FOXL2, MRPL37, RPUSD4, DIDO1, EAF1, MOK, CTAGE9, SPPL2C, POC1A, OSBP
